# acetyl-CoA catabolic process

Organism: Homo sapiens
Source: Gene Ontology annotations
Aspect: biological process
Evidence codes: IDA direct assay; IEA electronic annotation; ISS sequence or structural similarity

The chemical reactions and pathways resulting in the breakdown of acetyl-CoA, a derivative of coenzyme A in which the sulfhydryl group is acetylated.

Genes annotated directly (4):
- NUDT8 (nudix hydrolase 8): involved in, ISS
- NUDT7 (nudix hydrolase 7): involved in, ISS
- ACAT1 (acetyl-CoA acetyltransferase 1): involved in, IDA PMID:17371050
- NME1 (NME/NM23 nucleoside diphosphate kinase 1): involved in, ISS; IEA

Identifier: GO:0046356
Synonyms: acetyl-CoA breakdown; acetyl-CoA catabolism; acetyl-CoA degradation
Parent terms: is a acetyl-CoA metabolic process; is a sulfur compound catabolic process; is a purine-containing compound catabolic process; is a nucleoside phosphate catabolic process
